# hypothalamus

Organism: Homo sapiens
Source: Harmonizome dataset TISSUES Text-mining Tissue Protein Expression Evidence Scores
Set type: tissue
Association: protein-tissue associations from automated text-mining of biomedical literature
Measurement: association by text-mining

The ventral part of the diencephalon that forms the floor and part of the lateral wall of the third ventricle. Anatomically, it includes the preoptic area, optic tract, optic chiasm, mammillary bodies, tuber cinereum, infundibulum, and neurohypophysis, but for physiological purposes the neurohypophysis is considered a distinct structure. The hypothalamus may be divided into five regions or areas (area hypothalamica rostralis, area hypothalamica dorsalis, area hypothalamica intermedia, area hypothalamica lateralis and area hypothalamica posterior) or into three longitudinal zones (periventricular zone, medial zone, and lateral zone). The hypothalamic nuclei constitute that part of the corticodiencephalic mechanism that activates, controls and integrates the peripheral autonomic mechanisms, endocrine activity, and many somatic functions, e.g., a general regulation of water balance, body temperature, sleep, and food intake, and the development of secondary sex characteristics. The hypothalamus secretes vasopressin and oxytocin, which are stored in the pituitary, as well as many releasing factors (hypophysiotropic hormones), by means of which it exerts control over functions of the adenohypophysis. (BRENDA Tissue and Enzyme Source Ontology, BTO_0000614)

Genes (965):
POMC, GNRH1, CRH, FOS, NPY, LEP, HCRT, NPS, AGRP, TRH, AVP, GHRH, LEPR, SST, GHRL, TH, PER2, PRL, GAL, INS, PDYN, MC4R, CARTPT, NTS, CCK,
ESR1, TAC1, OXT, CLOCK, CRHR1, ADCYAP1, VIP, HTR1A, CRY1, PENK, NR3C1, KISS1R, GHSR, CGA, DBH, CORT, KISS1, GAD2, GRP, OXTR, OPN4, MEA1, IL1B, PRLH, GCG,
PER1, PYY, HCRTR1, OPRM1, ESR2, MC3R, AR, CHAT, CRY2, UCN, PNMT, GALP, STAT3, HDC, CNR1, SIM1, BDNF, CRHR2, SLC6A4, NPBWR1, SOCS3, TPH1, DDC, NPW, NR3C2,
ACHE, CREB1, IGF1, NPPA, NR5A1, GNRHR, NUCB2, MAOA, MCHR1, PTH2, PNOC, CALB1, SLC17A6, RLN3, GAD1, NPY5R, GNRH2, CALCA, PGR, UCN3, MARCHF7, MAOB, VGF, FOSB, UCP1,
REN, PMCH, NGF, CPE, PPY, AANAT, NPFF, GABBR1, OPRL1, NPAS2, RXFP3, PTH2R, QRFP, NMUR2, IL6, DIO2, GALR2, LHB, OXR1, GCK, HRH1, OTP, INSR, GPR50, BHLHE41,
PER3, COMT, NMU, CCKAR, PRLR, PAGE5, ACE, PROK2, GH1, RNASEH2A, SERPINA6, DRD2, TRIM37, NKX2-1, IAPP, SCG2, TNF, QRFPR, GHRHR, EHMT1, AGT, PCSK1N, FTO, UCN2, TSHB,
GFI1, CYP19A1, GALR1, FASN, HCRTR2, JAK2, CALB2, HSD11B2, SPA17, MC2R, PTGDS, DECR1, RBFOX3, ARNT2, NPY2R, ADCY2, NMB, DNAH8, PRSS50, NPFFR1, RANBP3, GRIN2B, TACR3, HTR2C, ABAT,
CNTF, NHLH2, VIPR2, APLNR, CALM2, CALM1, JUN, HNMT, MT1M, NPB, TECTA, CALM3, SLC17A7, SCG5, GALR3, GLP1R, CREM, LAP3, PAM, SLC6A2, PTPN1, SLC2A2, CCKBR, PORCN, ALB,
PVALB, CA4, IL1A, ADM, IRS2, UCP2, SH2B1, NPSR1, SLC16A2, GRIA1, IRF2BPL, NR0B1, STAR, CRHBP, KNG1, SLC18A2, PREP, SULT2A1, GAST, NMS, CPT1C, GRM1, MTOR, SIRT1, CNOT2,
FOXO1, FAAH, CSNK1E, NOL3, TACR1, SHBG, BMAL1, SSTR2, NPTX2, EGR1, RETN, MC5R, MCHR2, GLB1, IRF6, PGPEP1, SOD2, ABCC8, PCSK1, BCHE, GFAP, GHR, HK1, ADIPOR1, MTNR1A,
DBT, POU3F2, EIF2AK3, SSTR1, GPER1, ATIC, ADM2, HRH3, NPR1, KCTD15, PTGS2, AVPR1B, CSN1S1, NPBWR2, GUCY2C, SYP, GSX1, NR1D1, THOP1, AVPR1A, GRIN2A, DBI, BSX, IL1R1, PROKR2,
SSTR5, AKT1, PAQR8, HAP1, DIO3, ADA, PRLHR, FBXL3, ADRA2A, MGAM, TRPC7, FKBP5, NCOA1, HTR3A, SHH, IRS1, HSD3B1, MBOAT4, KLK15, KCNJ11, OPRK1, NELL2, GPX5, MLYCD, ACTB,
SLC18A3, TPH2, GPX4, NPPC, AQP4, GPX1, OR13H1, EFHD1, SSTR3, SIX3, NOS1, SP6, FDX1, NPVF, CAMKK2, IL1RN, ACTG1, MAP2, MAPT, NGB, ADIPOR2, MGP, TRHDE, NEGR1, DBP,
GNRHR2, FOXB1, RORB, TIMELESS, RESP18, TSPO, GRIA4, LHX9, AGTR1, BRS3, RB1, PSENEN, GCKR, TRPV1, TRPV4, PTGES, GPR101, GRM5, PPARG, CHRNA4, ADCYAP1R1, UBL5, ADORA1, ASIP, TMEM18,
RXFP1, EDN3, CAT, TMEM245, BCS1L, CHGB, MNX1, NPFFR2, BMAL2, PAQR7, SSTR4, GRIK1, HSPA4, HRH2, SYN1, LHX6, HSD11B1, SGIP1, AMY1C, NDN, AMY1B, AMY1A, HTN3, PPP1R9B, MECP2,
HCN3, FAT1, MRAP2, PTDSS2, IRS4, EIF4G2, SLC17A8, PTK7, SLC6A1, NCAM1, NENF, THRB, G6PD, PCSK2, GRIN2C, UCP3, SIX6, MTCH2, SLC16A7, DAD1, NKX2-2, DRD4, SLC10A2, ACRBP, NPY4R,
OPN5, DRD1, LHX5, DCX, NTSR2, CA13, AHR, THRA, NTSR1, CPT1A, HTT, GLUL, FSHB, NGFR, SLC32A1, PTH, CAMK2G, RALGAPA1, GPR39, ADORA2A, GPR61, MTNR1B, GSR, NTF3, GRM2,
SULT4A1, DHX9, APP, NELFE, MME, TRHR, NNAT, NDUFB11, CAMK2A, CPA6, ENO2, POU3F3, FGF2, IGLON5, GPR26, CISH, PDE3B, PHOX2B, ISL1, LTB4R, BHLHE40, SCP2, TMEM144, EDN1, IL2,
RFX4, ANPEP, TRPV2, PTGS1, GAPDH, SLC6A7, TXNRD2, EHHADH, NLE1, LMO4, HDLBP, TG, CYP11B2, TRAIP, CNGB3, PRCP, PEG10, PPP1R1B, TAC3, ALPL, NOS3, GPR88, ALPP, BCO1, RICTOR,
RLN1, NPPB, HESX1, ZNF326, TXNL1, GRIN2D, EYA3, PPARA, PTDSS1, ALPG, ANOS1, P2RX2, SDF4, CASP3, GNA15, GJD2, ATRN, TADA3, FEV, CDC5L, GNA11, PAX6, RELN, SDC3, RCN1,
SLCO1C1, FST, C1QTNF4, IL1RAP, TLNRD1, CSNK1D, GDNF, ADAM2, INTU, MRPL48, CPB1, PTGER4, ADRB3, KCTD3, LIPE, IARS1, ZNF227, IGFBP3, BTNL2, CA14, LNPEP, TDO2, PRKAR2B, SREBF1, OPRD1,
TSKU, PON1, NES, HSP90AA1, TTR, PITX2, FGF1, FABP7, FEZF2, DPP4, CYP2B6, GPHN, CSPG5, CA1, IGF1R, SCTR, DBNDD2, ASMT, APOA4, VIPR1, AHI1, CALCR, USP2, LPA, GABRD,
HCN1, BRDT, ENPEP, QPCT, ADRA2C, SPCS2, FRY, GRM8, SMUG1, NAMPT, SCIN, RAX, LHX1, GPHA2, MKRN3, HCN2, PGRMC1, DHTKD1, FGFR1, GJA1, FGF8, OTX2, DECR2, RHO, GNAS,
RXFP4, INSL5, UAP1, HPX, CSH1, GLS, HTR5A, NF1, TAP1, IFNA1, EPHA5, AVPR2, FOXG1, CALCRL, SRC, CHRFAM7A, TXNL4B, CNTFR, NPEPPS, POU3F4, IL1R2, SERPINA2, FURIN, NOCT, CSH2,
ARC, ADRA1D, TLR4, RGS4, VAX1, ODC1, RORA, CRTC2, PCNA, ANXA1, CA3, STAT5B, TACR2, ST8SIA2, GAP43, NR1D2, TEF, BBS2, SLC1A2, RCN3, TUB, CFD, CALY, TRIB2, TGFB1,
GLP2R, STK11, METTL16, SYT17, PTHLH, ESS2, WDR6, FOSL1, MAP4, MAPK3, NRSN2, TFF3, DLX5, AFP, AGPAT1, FSHR, UTS2R, AQP9, FMN2, DNPEP, GLS2, NTF4, LSAMP, CALCB, GPR3,
ATXN3, YME1L1, ADRA2B, KARS1, SETD3, GPHB5, EGR3, GPR62, SNED1, MLNR, VIM, SERPINA7, CHGA, ADAP1, CUX1, PKLR, DNMT1, SLC6A3, APOE, SLC6A15, GRN, ERBB4, ATP6V0C, NR4A1, CUL5,
MSH4, HEXA, DAAM2, HNRNPCL1, MC1R, GRID2IP, FFAR1, IL10, CBLN1, ARNT, PRNP, BAX, HMOX2, ECRG4, TSHR, FOXP2, APBB1, LSM3, SPTA1, RGS20, RAMP3, TNC, UTS2, LHX2, NMUR1,
IFI30, NR6A1, HMX1, CREBBP, SERBP1, PLOD2, RAI1, GCH1, GABARAPL1, GLG1, PDZRN4, SCAMP4, SUCLG2, MLN, CTSL, POLK, CYLD, SCN8A, SCGN, CDC16, MED23, BAIAP3, KCNMA1, CDH9, CLK4,
MTMR9, CTSD, HKDC1, ATF1, LPL, UBA52, NEUROD1, NOC2L, GCGR, EHF, FFAR4, NT5E, SIM2, MBP, P2RX6, TBR1, STX8, NPTXR, KCNK9, SOX3, PTPN3, MED1, PKM, GRM4, AIF1,
SNHG29, DEXI, NRL, B4GALNT2, CRTC3, SLC12A7, RGS16, LSM7, MAGEC1, PHLPP1, TTC8, SLC12A6, TCHHL1, LSM5, RRAD, PGLYRP3, CRTC1, TAC4, CRX, SYT10, UBR4, FGF21, TNPO2, KCNJ9, RHOA,
GCN1, APEH, KCNC2, GSK3B, PALMD, CIRBP, GRIK4, CSNK2A2, AACS, DTNA, CLMN, NAA10, RPL24, RD3, RPS27L, CEP290, AKR7A3, SYT5, CAPS, NOX3, ELAVL2, HSD17B1P1, IRX2-DT, PTBP1, MFSD2A,
AMT, EDN2, ATOH7, WEE1, PAIP2, IYD, ARPP21, NEUROG1, KCNA6, CDH8, SGPL1, PPP1R14C, CREB3L1, GFRA1, GRM7, ALG10, LMNB1, ACCS, NPAT, VPS72, CEACAM6, DDX20, RCAN2, HTR1B, SPATA13,
VRK2, DRD5, COX8A, CLEC3B, GYPE, ASS1, SON, MANF, RPS27, NEUROD2, GBX2, WIPF3, PTPRZ1, FOXS1, FXYD6, CYBA, PALM, AZIN1, XPR1, RPS19, BMI1, PSAP, NPY1R, HSPA9, PIK3R3,
DBX1, TXN2, CAPRIN2, NRDC, REM2, GPR6, CDAN1, KCNJ14, CAB39L, TFF2, OR3A1, ADAMTS2, CHKB, PTGER1, PROCR, CNGA1, SCNN1B, SULT1C4, TNPO1, AGL, PLXNC1, IFNGR1, TFF1, GPR19, KIFBP,
DYNLRB1, CNN3, ZIC2, NAGLU, ADARB1, PAPSS2, SCRT1, WFS1, TNPO3, CCL4L2, RACK1, CCL4L1, SPTSSB, LGI2, LCN2, ACP4, CHORDC1, SOD1, CTHRC1, SLC1A1, ATP6AP2, MYOC, GNAZ, HTR7, SLCO6A1,
NTRK2, PAF1, SRR, ATF2, SCN1A, ACD, GCSAM, KCNJ5, WNK3, OLIG1, STK17B, TSGA10, FZD3, RAB27A, NR4A2, SIRPA, CCL4, LEMD3, DROSHA, ST8SIA6, TECR, RXRG, MGLL, FGF5, NUDT3,
HDAC1, ADRB2, HTR6, MRTFB, SUB1, C12orf57, UBE2L3, SPX, RPS6KA5, GAGE12F, NR2F6, FXR1, RGS14, EFNB3, DDN, DEAF1, P2RX1, DLST, BTG2, ARG1, DUSP6, LGI4, DNASE1L3, LIPI, ELSPBP1,
NAT10, SNTA1, DZIP1, RBM4, PEBP1, HLF, ID2, P2RX4, ID4, GJB1, FXR2, LGI3, YWHAG, POU4F1, HSPA5
